Organism: Nakaseomyces glabratus CBS 138
Source: Gene Ontology annotations
Aspect: biological process
Evidence codes: IEA electronic annotation

Genes annotated directly: acts upstream of or within, IEA (5):
- CAGL0F00517g
- CAGL0G07909g
- CAGL0J08206g
- CAGL0L05390g
- PFY1 (profilin)

GO term: actin filament polymerization
Assembly of actin filaments by the addition of actin monomers to a filament.
Identifier: GO:0030041
Synonyms: actin polymerization
Parent terms: is a actin polymerization or depolymerization; is a protein polymerization
